Relations of Homo sapiens LINC00336 in curated interaction databases, through Pathway Commons

LINC00336 interacts with ACE2 (BioGRID) [PMID 36057605].